microRNA set: BDNF
Species: Rattus norvegicus
Database: miEAA, NPInter mature

microRNAs (1):
- rno-miR-206-3p
